Organism: Canis lupus familiaris
Source: Gene Ontology annotations
Aspect: molecular function
Evidence codes: IBA biological aspect of ancestor; IEA electronic annotation

Genes annotated directly (3):
- GGT1 (gamma-glutamyltransferase 1): enables, IEA
- GGT5 (gamma-glutamyltransferase 5): enables, IEA
- GGT7 (gamma-glutamyltransferase 7): enables, IEA; IBA

GO term: glutathione gamma-glutamate hydrolase
Catalysis of the reaction: glutathione + H2O = L-cysteinylglycine + L-glutamate.
Identifier: GO:0036374
Synonyms: glutathione hydrolase activity
Parent terms: is a omega peptidase activity; is a threonine-type peptidase activity
